Organism: Homo sapiens
Source: DisGeNET, all sources
Class: Disease or Syndrome

Score 0.3 or more (6):
ATXN7, TTPA, CLN6, TSEN34, TSEN2, TSEN54

Score 0.1 to 0.3 (6):
CNGA3, GRM6, GUCY2D, SAG, NR2E3, NYX

Disease: Hemeralopia
UMLS: C0018975
